Organism: Homo sapiens
Source: Harmonizome dataset DisGeNET Gene-Disease Associations
Set type: disease
Association: gene-disease associations curated from genetic association studies
Measurement: genetic association by data aggregation from genome-wide association and other genetic association studies

Genes (29):
ANTXR2, APC, ASTE1, CAV1, CD34, CEP55, CHAMP1, CTNNB1, ESR1, FN1, FOLH1, FOSL1, GAPDH, GRM1, KIT, LEF1, MED12, MOV10L1, PDK1, PDPK1, PRKCA, PRKCB, PRRT2, PTGS2, REST,
SLC2A4, SOX11, TOP2A, TP53

Gene list: Fibromatosis
A poorly circumscribed neoplasm arising from the soft tissues. It is characterized by the presence of spindle-shaped fibroblasts and an infiltrative growth pattern. (Experimental Factor Ontology, EFO_0000497)
Link: https://www.disgenet.org/browser/0/1/0/C0016048
